Organism: Homo sapiens
Source: ChEA3 tissue library, ovary
Content: genes co-expressed with the factor in samples of this tissue

Co-expressed genes (300):
MAP3K11, CTDSP1, JMJD7-PLA2G4B, RNF31, SCAP, EPN1, NCOR2, FBXW4, MINK1, GRK2, TBC1D17, KDM5C, ULK1, SLC38A10, NACC1, NCDN, CAPN15, LAMA5, ZGPAT, RAI1, DGKQ, SREBF1, PPP6R1, DENND4B, UNC93B1,
SIX5, RAB43, TADA2B, ZNF687, ZNF316, TCIRG1, PLXND1, CLDN3, SLC12A7, RNF44, RNASE10, PRDM15, AHDC1, CORO1B, AGRN, VWA1, ARHGAP27, SPTBN2, ITGB4, AP1B1, PRR12, SLC67A1, CELSR1, PWWP2B, TRIM56,
PLXNA1, CHD3, CNOT12, FAM234A, LZTS2, DOCK8-AS1, HSPB9, KMT2B, PML, GAK, OGFOD3, MBD1, LRP10, KDM4B, KLF13, TRAPPC12, TPRN, CHPF, HELZ2, SH3TC1, PARP10, MIB2, CHFR, CLSTN1, MXD4,
PHRF1, AKT1, ARHGEF17, CICP14, CC2D1A, METRNL, PCNX3, PTPN23, PICK1, GHDC, FZR1, PITPNM1, GRAMD4, PFKL, RFX1, IRAK1, BRF1, ARID5A, DGCR2, BCL9L, PPARGC1B, GLI4, SUSD2, PKN1, GTPBP1,
ESPN, PLEKHF1, HDAC4, PRKD2, ZFPM1, ZER1, CTBP1, TRADD, CSK, SCRIB, TBC1D22A, GATD3, CAPN10, PALM3, IQCE, TBC1D10C, CCM2, RBBP8NL, VPS51, DAGLA, FAM53B, MAP3K10, HEXIM1, FBXO46, ATP13A1,
ADGRL1, FURIN, TMEM175, COQ8B, A4GALT, PEX10, MGAT3, HCFC1, ADAM8, INF2, DIP2A, NOTCH1, EPN3, CD276, DDX41, NBEAL2, DTX2P1, SLC19A1, MBD6, DNAJC5, DGKZ, LRP3, RBM14-RBM4, GAA, PLXNB2,
PPP2R3B, FBLN2, TESK1, GSE1, ASPNAT, PCGF3, TUBGCP2, RAB40C, CALHM2, SLC26A1, ZNF513, MED16, FAM193B, SETD1B, VPS18, COL6A1, ZSWIM4, FAM193A, ATN1, EMC10, ZNF512B, MYO9B, LFNG, CFAP410, TRIM62,
FASN, UNC5B, ZBED1, MRTFA, FBXL14, TMEM94, PLEKHM2, PACS2, ST14, PNPLA6, KIAA2013, GTPBP6, LRPAP1, MGAT1, DLGAP4, SIN3B, PRRC2B, OBSCN, ABCA2, TNK2, KLHL25, ABCD1, MAPRE3, BRD4, IDUA,
DNAJB2, TMEM191B, ERF, CSNK1D, H6PD, LTC4S, TSC22D4, COL18A1, NPEPL1, ERG, TBCD, SHISA5, NELFA, LSR, NME3, SBF1, NHSL3, TMEM184A, RP11-122G18.7, WFS1, SLC35E2B, ESRRA, DOK7, NATD1, BCAT2,
RXRA, INKA2, RP11-262H14.5, ARAP3, KCNQ1, D2HGDH, RHBDF1, PRICKLE3, BTBD2, ALG12, TMEM129, MGAT4B, SLC35H1, SIPA1, SLC35E2A, INTS1, CCDC22, ZNF628, FAAH, NUCB1, TAB1, HID1, SIAE, HECTD3, NACC2,
FAM186B, DDR1, FBXL19, CAMTA2, TET3, SCYL1, IL40, TMEM201, COL6A2, RUSF1, OGFR, NOXA1, MMP15, BPIFA3, PPP1R9B, MAN2B2, TTLL12, PKD1P1, FCSK, C1orf159, PGAP6, ENGASE, EP400, TTC7A, WIZ,
UPF1, SECTM1, RMND5B, RNPEPL1, SDF4, AKT2, AC118758.1, TBC1D9, SLC45A4, LONP1, GALNS, ITPKB, WDTC1, POLR2J4, MATCAP1, TSC2, CASKIN2, SCRN2, SEMA4C, PHLDB3, CHERP, PSKH1, PLEKHH3, PLEKHG5, UBE2QL1

Transcription factor: ZBTB7B (zinc finger and BTB domain containing 7B)
